Disease: autoimmune pancreatitis
Species: Rattus norvegicus
Database: Rat Genome Database disease ontology annotations
Description: An autoimmune disease of endocrine system that is located in the pancreas.
Identifier: DOID:0040091
Synonyms: Idiopathic Duct-centric Pancreatitis; IgG4-related Pancreatitis
Parent terms: is a chronic pancreatitis; is a autoimmune disease of endocrine system
Evidence codes: ISO sequence orthology

Genes annotated directly (2):
- Ca2 (carbonic anhydrase 2): ISO PMID:15831920
- RT1-Bb (RT1 class II, locus Bb): severity, ISO PMID:18155707
